Organism: Homo sapiens
Source: Gene Ontology annotations
Aspect: biological process
Evidence codes: IBA biological aspect of ancestor; IDA direct assay; IEA electronic annotation; IMP mutant phenotype; ISS sequence or structural similarity

Genes annotated directly (10):
- SRGN (serglycin): involved in, IDA PMID:11911826; IBA
- LAMP1 (lysosome associated membrane protein 1): involved in, IMP PMID:23632890
- BNIP3 (BCL2 interacting protein 3): involved in, IDA PMID:9396766
- GSDMB (gasdermin B): involved in, IDA PMID:32299851; IDA PMID:36157507
- GZMB (granzyme B): involved in, IDA PMID:20038786; IDA PMID:31953257; IDA PMID:32188940; IDA PMID:9852092; 1 more
- PRF1 (perforin 1): involved in, IDA PMID:9756476; ISS; IEA
- GZMK (granzyme K): involved in, IBA
- GSDME (gasdermin E): involved in, IDA PMID:31953257; IDA PMID:32188940
- NKG7 (natural killer cell granule protein 7): involved in, ISS
- GZMA (granzyme A): involved in, IDA PMID:32299851; IDA PMID:34022140; IBA

Further genes annotated to more specific terms (7):
ANP32A APEX1 HMGB2 NME1 SET TREX1 UBE4B

GO term: granzyme-mediated programmed cell death signaling pathway
The series of molecular signals induced by granzymes which triggers the cell death of a cell. The pathway starts with reception of a granzyme signal, and ends when the execution phase of cell death is triggered. Granzymes are serine proteases that are secreted by cytotoxic T cells and natural killer cells to induce cell death in target cells.
Identifier: GO:0140507
Parent terms: is a signal transduction; part of programmed cell death
Child terms with annotated genes: granzyme-mediated apoptotic signaling pathway (7)
